Organism: Caenorhabditis elegans
Source: WormBase phenotype annotations

Genes whose perturbation gives this phenotype (53):
- atln-1 (GB1/RHD3-type G domain-containing protein): (RNAi) WBPaper00038381
- bcas-2 (Pre-mRNA-splicing factor SPF27): (RNAi) WBPaper00038381
- bud-13 (BUD13 homolog): (RNAi) WBPaper00038381
- bud-31 (Protein BUD31 homolog): (RNAi) WBPaper00038381
- C37C3.2 (Eukaryotic translation initiation factor 5): (RNAi) WBPaper00038381
- ccf-1 (CCR4-NOT transcription complex subunit 7): (RNAi) WBPaper00038381
- cgh-1 (ATP-dependent RNA helicase cgh-1): (RNAi) WBPaper00038381
- eef-2 (Elongation factor 2): (RNAi) WBPaper00038381
- eif-3.D (Eukaryotic translation initiation factor 3 subunit D): (RNAi) WBPaper00038381
- eif-3.E (Eukaryotic translation initiation factor 3 subunit E): (RNAi) WBPaper00038381
- F21D5.7 (Signal recognition particle 54 kDa protein): (RNAi) WBPaper00038381
- F38A1.8 (SRP54-type proteins GTP-binding domain-containing protein): (RNAi) WBPaper00038381
- F45G2.8 (Mitochondrial import inner membrane translocase subunit tim-16): (RNAi) WBPaper00038381
- fars-1 (phenylalanine--tRNA ligase): (RNAi) WBPaper00038381
- gld-2 (Poly(A) RNA polymerase gld-2;polynucleotide adenylyltransferase): (RNAi) WBPaper00038381
- gpb-1 (Guanine nucleotide-binding protein subunit beta-1;WD_REPEATS_REGION domain-containing protein): (RNAi) WBPaper00038381
- hsp-90 (Heat shock protein 90): (RNAi) WBPaper00038381
- ifet-1 (Translational repressor ifet-1): (RNAi) WBPaper00038381
- iff-1 (Eukaryotic translation initiation factor 5A;Eukaryotic translation initiation factor 5A-1;Translation elongation factor IF5A C-terminal domain-containing protein): (RNAi) WBPaper00038381
- ify-1 (Securin-like protein): (RNAi) WBPaper00038381
- ima-3 (Importin subunit alpha-3): (RNAi) WBPaper00038381
- kin-19 (Casein kinase I isoform alpha): (RNAi) WBPaper00038381
- knl-2 (Kinetochore null protein 2): (RNAi) WBPaper00038381
- lin-45 (Raf homolog serine/threonine-protein kinase): (RNAi) WBPaper00038381
- lmn-1 (Lamin-1): (RNAi) WBPaper00038381
- mir-51 (ncRNA): (RNAi) WBPaper00055896
- mrg-1 (Mortality factor related protein 1): (RNAi) WBPaper00038381
- nars-1 (Asparagine--tRNA ligase, cytoplasmic): (RNAi) WBPaper00038381
- npp-10 (Nuclear pore complex protein Nup98): (RNAi) WBPaper00038381
- nud-1 (Nuclear migration protein nudC): (RNAi) WBPaper00038381
- pab-1 (Polyadenylate-binding protein): (RNAi) WBPaper00038381
- pars-1 (proline--tRNA ligase): (RNAi) WBPaper00038381
- pas-3 (Proteasome subunit alpha type-4): (RNAi) WBPaper00038381
- perm-2 (uncharacterized protein): (RNAi) WBPaper00038381
- prp-38 (Pre-mRNA-splicing factor 38): (RNAi) WBPaper00038381
- rars-1 (putative arginine--tRNA ligase, cytoplasmic): (RNAi) WBPaper00038381
- rbx-1 (RING-box protein 1): (RNAi) WBPaper00038381
- rnr-1 (Ribonucleoside-diphosphate reductase large subunit): (RNAi) WBPaper00038381
- rnr-2 (Ribonucleoside-diphosphate reductase small chain): (RNAi) WBPaper00038381
- rog-1 (IRS-type PTB domain-containing protein): (RNAi) WBPaper00038381
- rpb-2 (DNA-directed RNA polymerase II subunit RPB2): (RNAi) WBPaper00038381
- rpc-2 (DNA-directed RNA polymerase subunit beta): (RNAi) WBPaper00038381
- sca-1 (Calcium-transporting ATPase): (RNAi) WBPaper00038381
- sna-3 (NADAR domain-containing protein): (RNAi) WBPaper00038381
- snr-1 (Small nuclear ribonucleoprotein Sm D3): (RNAi) WBPaper00038381
- srpa-68 (Signal recognition particle subunit SRP68): (RNAi) WBPaper00038381
- stt-3 (Dolichyl-diphosphooligosaccharide--protein glycosyltransferase subunit stt-3): (RNAi) WBPaper00038381
- syf-1 (Pre-mRNA-splicing factor SYF1): (RNAi) WBPaper00038381
- szy-4 (Suppressor of ZYg-1): (RNAi) WBPaper00038381
- T05G5.17 (ncRNA): (RNAi) WBPaper00038381
- T11G6.5 (DBH-like monooxygenase protein 1;SET domain-containing protein): (RNAi) WBPaper00038381
- uaf-2 (RNA-binding protein;Splicing factor U2AF 35 kDa subunit): (RNAi) WBPaper00038381
- vha-10 (putative V-type proton ATPase subunit G): (RNAi) WBPaper00038381

Further genes annotated to more specific terms (267):
abcf-1, act-5, ani-2, apb-1, arf-1, arf-5, arp-11, atad-3, atp-1, atp-2, atp-3, atp-4, atx-2, B0041.9, B0250.19, B0412.6, B0412.7, byn-1, C03H5.10, C05C8.7, C16A3.11, C47G2.3, cap-1, ccm-3, cct-1,
cct-5, cct-6, chc-1, chs-1, cmd-1, col-131, copa-1, copb-1, copb-2, copd-1, copg-1, copz-1, csn-6, ctps-1, D1007.20, dars-1, dhc-1, dyn-1, E03H4.8, eef-1A.1, eef-1G, eftu-2, egg-3, egl-45, eif-1,
eif-2Bdelta, eif-2beta, eif-2gamma, eif-3.C, eif-3.I, erfa-1, erfa-3, F01G10.9, F28C6.11, F28D1.13, F49C12.12, F54E7.11, F59C6.12, fasn-1, fib-1, gbf-1, gck-1, ggtb-1, gld-1, glp-4, H06I04.8, H06I04.9, his-47, his-57, his-61,
his-65, his-68, hmgr-1, hmgs-1, hrpr-1, hsp-1, hsp-4, ifg-1, imb-3, inx-14, inx-8, inx-9, K11H12.12, K11H12.13, kars-1, kdp-1, lars-1, let-607, let-70, let-711, lin-3, lin-41, lpd-2, lpd-7, lpin-1,
lsm-5, mdt-17, mek-2, mog-5, mog-7, mpk-1, mrps-10, mup-2, mup-4, ndub-10, ned-8, nhr-112, nmt-1, noca-1, npp-7, orai-1, ostb-1, paa-1, pas-6, pat-10, pat-3, pat-4, pbs-1, pbs-5, pcf-11,
perm-5, pes-8, pigb-1, plc-3, plrg-1, pod-1, prp-4, prp-8, puf-3, R151.11, R151.12, R151.13, rab-1, rab-11.1, rab-5, ran-1, rei-2, rhgf-3, ribo-1, rike-1, rme-8, rpb-11, rpc-25, rpl-10a, rpl-10L,
rpl-11.1, rpl-12, rpl-13, rpl-14, rpl-15, rpl-17, rpl-18, rpl-18A, rpl-19, rpl-21, rpl-22, rpl-23, rpl-23A.2, rpl-26, rpl-3, rpl-30, rpl-31, rpl-35, rpl-36, rpl-36A, rpl-39, rpl-4, rpl-5, rpl-6, rpl-7,
rpl-7A, rpl-8, rpl-9, rplp-0, rpn-1, rpn-2, rpn-3, rpn-7, rps-10, rps-11, rps-12, rps-13, rps-14, rps-15, rps-16, rps-17, rps-18, rps-19, rps-2, rps-20, rps-21, rps-23, rps-24, rps-26, rps-27A,
rps-28, rps-29, rps-3, rps-3A, rps-5, rps-6, rps-7, rps-8, rps-9, rpsa-1, rrsr-1, sar-1, sec-12, sec-23, sec-24.1, sec-61.A, sftb-1, skp-1, sly-1, smgl-1, snap-1, snap-29, snr-4, snr-5, snr-6,
snr-7, spcs-2, spcs-3, spg-7, spk-1, syf-3, syx-4, T01C3.11, T05H4.11, T07A9.14, tads-1, tag-307, tba-1, tbg-1, timm-23, tomm-40, tost-1, trcs-1, trcs-2, ttr-14, uba-1, ubq-1, ubq-2, unc-32, utp-14,
vha-1, vha-11, vha-12, vha-13, vha-14, vha-19, vha-4, vha-9, vps-4, wee-1.3, Y24D9A.10, Y24D9A.9, Y32G9B.1, Y48G8AL.7, Y54G2A.15, Y57E12AL.6, ZC434.4

Phenotype: diplotene progression during oogenesis variant
Developing oocytes show defects in their entry, progression through or exit from the diplotene stage compared to control animals. Diplotene is a cell cycle process comprising the steps by which a cell progresses through the fourth stage of prophase I in meiosis, in which the homologous chromosomes begin to separate and the synaptonemal complex dissolves.
Identifier: WBPhenotype:0001947
Parent terms: is a meiotic progression prophase variant
Child terms with annotated genes: diplotene region organization variant (205); diplotene absent during oogenesis (117)
